GO term: kinase activator activity
Species: Xenopus tropicalis
Database: Gene Ontology annotations
Description: Binds to and increases the activity of a kinase, an enzyme which catalyzes of the transfer of a phosphate group, usually from ATP, to a substrate molecule.
Identifier: GO:0019209
Parent terms: is a enzyme activator activity; is a kinase regulator activity
Child terms with annotated genes: protein kinase activator activity (50)
Aspect: molecular function
Evidence codes: IBA biological aspect of ancestor; IEA electronic annotation

Genes annotated directly (2):
- tab1 (TGF-beta activated kinase 1/MAP3K7 binding protein 1): enables, IEA
- bcl10 (BCL10, immune signaling adaptor): contributes to, IBA

Further genes annotated to more specific terms (50):
- mob3b (MOB kinase activator 3B)
- gprc5b (G protein-coupled receptor, class C, group 5, member B)
- dele1 (DAP3 binding cell death enhancer 1)
- ccny (cyclin Y)
- cks1b (CDC28 protein kinase regulatory subunit 1B)
- mob1b (MOB kinase activator 1B)
- rplp1 (ribosomal protein, large, P1)
- stradb (STE20-related kinase adaptor beta)
- rheb (Ras homolog, mTORC1 binding)
- cab39 (calcium binding protein 39)
- rgcc (regulator of cell cycle)
- alkal2 (ALK and LTK ligand 2)
- tpx2 (TPX2, microtubule-associated)
- cab39l (calcium binding protein 39 like)
- mob2 (MOB kinase activator 2)
- dbf4 (DBF4 zinc finger)
- strada (STE20-related kinase adaptor alpha)
- rhebl1 (RHEB like 1)
- LOC100498128 (cyclin-dependent kinase 5 activator 1)
- igf3 (insulin-like growth factor 3)
- mob1a (MOB kinase activator 1A)
- grm5 (glutamate receptor, metabotropic 5)
- gprc5cl2 (G protein-coupled receptor class C group 5 member C like gene 2)
- alkal1 (ALK and LTK ligand 1)
- cdk5r1 (cyclin-dependent kinase 5, regulatory subunit 1 (p35))
- gprc5cl1 (G protein-coupled receptor class C group 5 member C like gene 1)
- ccnk (cyclin K)
- mob3c (MOB kinase activator 3C)
- mnat1 (MNAT1, CDK activating kinase assembly factor)
- fam20a.2 (family with sequence similarity 20 member A gene 2)
- nrg1 (neuregulin 1)
- stk11 (serine/threonine kinase 11)
- afap1l2 (actin filament associated protein 1 like 2)
- gprc5a (G protein-coupled receptor, class C, group 5, member A)
- ccnt2 (cyclin T2)
- etaa1 (ETAA1, ATR kinase activator)
- parp8 (poly(ADP-ribose) polymerase family member 8)
- agrn (agrin)
- ccnt1 (cyclin T1)
- igf2 (insulin like growth factor 2)
- ccnyl1 (cyclin Y like 1)
- mob3a (MOB kinase activator 3A)
- samd15 (sterile alpha motif domain containing 15)
- parp6 (poly(ADP-ribose) polymerase family member 6)
- mob2.2 (Mps one binder kinase activator-like 2, gene 2)
- parp16 (poly(ADP-ribose) polymerase family member 16)
- fam20a (family with sequence similarity 20 member A)
- cdk5r2 (cyclin-dependent kinase 5, regulatory subunit 2 (p39))
- dbf4b (DBF4 zinc finger B)
- epo (erythropoietin)
